CST3-related cerebral amyloid angiopathy
Danio rerio, Alliance of Genome Resources disease annotations

A cerebral amyloid angiopathy that has material basis in an autosomal dominant mutation of the CST3 gene on chromosome 20p11.21.

Identifier: DOID:0070027
Synonyms: amyloidosis VI; Autosomal Dominant Cerebrovascular Amyloidosis; Cerebral Amyloid Angiopathy, Familial; Cerebral Amyloid Angiopathy, Genetic; cerebroarterial amyloidosis, Icelandic type; Dutch Type Hereditary Cerebral Amyloid Angiopathy
Parent terms: is a autosomal dominant disease; is a brain small vessel disease; is a Familial Amyloidosis; is a Metabolic Brain Diseases, Inborn; is a cerebral amyloid angiopathy
Child terms with annotated genes: ITM2B-related cerebral amyloid angiopathy 1 (2)
Evidence codes: IEA electronic annotation

Associated genes (1):
- cst3 (cystatin C (amyloid angiopathy and cerebral hemorrhage)): implicated via orthology, IEA based on CST3 (Hsa)

Further genes annotated to more specific terms (2):
- itm2ba (integral membrane protein 2Ba)
- itm2bb (integral membrane protein 2Bb)
